protein localization to cytosolic proteasome complex
Sus scrofa, Gene Ontology annotations

A process in which a protein is transported to, or maintained in, a location within a cytosolic proteasome complex.

Identifier: GO:1904327
Synonyms: protein localisation in cytosolic proteasome complex; protein localisation to cytosolic proteasome complex; protein localization in cytosolic proteasome complex
Parent terms: is a intracellular protein localization
Aspect: biological process
Evidence codes: IEA electronic annotation

Genes annotated directly (1):
- ATXN3 (ataxin 3): involved in, IEA
